# crf

Organism: Homo sapiens
Source: Harmonizome dataset GeneRIF Biological Term Annotations
Set type: biological term
Association: gene-biological term associations from literature-supported statements describing functions of genes
Measurement: association by literature curation

Genes (26):
- TNFSF11 (TNF superfamily member 11)
- CRH (corticotropin releasing hormone)
- ADIPOQ (adiponectin, C1Q and collagen domain containing)
- COL4A3 (collagen type IV alpha 3 chain)
- SERPINA12 (serpin family A member 12)
- KLRK1 (killer cell lectin like receptor K1)
- NR4A2 (nuclear receptor subfamily 4 group A member 2)
- CRHR2 (corticotropin releasing hormone receptor 2)
- IL18 (interleukin 18)
- UCN3 (urocortin 3)
- BDNF (brain derived neurotrophic factor)
- CRHBP (corticotropin releasing hormone binding protein)
- ULBP2 (UL16 binding protein 2)
- NR4A1 (nuclear receptor subfamily 4 group A member 1)
- KL (klotho)
- FABP1 (fatty acid binding protein 1)
- UCN2 (urocortin 2)
- COL4A4 (collagen type IV alpha 4 chain)
- EPO (erythropoietin)
- CRP (C-reactive protein)
- PRLH (prolactin releasing hormone)
- TYRP1 (tyrosinase related protein 1)
- UCN (urocortin)
- CRHR1 (corticotropin releasing hormone receptor 1)
- TNF (tumor necrosis factor)
- HP (haptoglobin)
